Organism: Homo sapiens
Source: Harmonizome dataset JASPAR Predicted Human Transcription Factor Targets 2025
Set type: transcription factor
Association: target gene-transcription factor associations predicted using known transcription factor binding site motifs
Measurement: association by computational motif search

Genes (2500):
ANO7, DMRTC1, NAA38, CHD3, PPAN-P2RY11, BAIAP2L1, GRIK5, FOXA2, TRAPPC9, MAP1S, H4C15, IGLON5, TMEM164, NOC2L, LHFPL3, MAP3K15, SPRING1, SIGLEC15, TSHZ3, KLHL17, TESMIN, RNFT2, PLPP2, NME8, LRP5,
FOXF2, PPP2R5C, LDB2, IQUB, SMIM24, CAMK2N1, ADCK5, KCNK15, PABIR2, LRRC4B, CNIH3, MSRB2, UCMA, CACNB4, TEX9, ENPP6, MAGEL2, PBX2, PRSS22, TICAM1, KSR2, PDE9A, PLXNB2, ZNF395, NECAB2,
PTPRH, SLC35G5, SHISA7, NOVA1, CRB2, NXT2, PHF21A, SLC39A13-AS1, LIF, CTCFL, UPP2, SLC16A2, GCGR, JPH4, XPNPEP2, GRID1, SCUBE3, ZDHHC14, MAN1A2, CSNK2A2, MARCHF4, SERPINF2, NR6A1, ASPHD2, ERG,
ACVR1, UBR5, CMBL, ZNF579, UNC13D, KRTAP5-11, SMG1, RGS10, SLC8A2, DENR, MDGA2, SLC24A3, SLCO2B1, SPAM1, KIFC2, ECD, GSDMD, PTPN9, GNG8, LINC02893, CRIM1, KALRN, SLC6A8, AGRN, KCNQ2,
TMEM240, HOXD3, BHLHA15, XAGE1A, SSTR3, UNC80, FBXO41, TSC22D1, SLC7A6, TIAL1, TUT4, ASMTL, MEIS2, LINC02762, CCNI, EMX2, MSRB3, CRHR1, CNRIP1, ADCY2, LTBP3, NKX2-2, CDH24, MRGPRE, ADCY8,
CIMAP1A, CD99, ZSCAN18, INPP5F, SPATC1L, MARK1, CT45A8, ASPHD1, RSF1, CLSTN1, FAM221B, SMG7, CDHR3, ZNF347, PKMYT1, SPPL2A, XRCC1, FAM110A, NRAS, KLK6, KCNMA1, CD200, SETD1B, TBKBP1, H2AC11,
GDNF, NOVA2, PDE8B, LIN28A, RIPK2, MANF, COL13A1, USP34, TMEM200B, LMBR1, UBE2L5, VPS53, SHISA5, PLCXD1, NETO1, KRTAP10-2, SHOX2, STK39, UNC5C, TESK1, ATXN7L1, ANKS1B, RFX3, SEZ6L2, CNOT6,
MEIS3, CACNG4, ZNF616, AKT3, PRKCA, ZNF574, LRIG1, SLC39A7, COMMD3-BMI1, TYROBP, ZFP36L2, STK24, AVPR1B, ELOF1, ETF1, ZNF512, SERTAD2, MAGED4, KCTD15, FMN1, SLIT3, PHGDH, HNRNPF, YPEL4, POU3F2,
POLK, WBP1L, KCNT2, ASTN1, TPBGL, KLF16, ZNF541, TTLL10, NPY4R2, ZFPM1, PLD5, AIF1L, PRKD2, WWC3, ADAMTS3, CHSY3, CUL3, ENAH, PAH, RAB5A, PIGU, ZNF160, TNS2, ANGPTL6, PCDH7,
OR10H5, NEDD4, SRRM5, PPP1R18, ENC1, ULK1, ART5, PDE1B, NANOS3, MED13L, LUZP4, NRSN2, POU4F2, FBXO11, POU2F1, NHSL2, GTF2IRD2B, KDM2A, IL17RA, SLC29A1, SPRED2, PRR29, SULT1C4, PIP4P2, KLK1,
PAPPA, JAZF1, NCOA3, CEACAM16, CANT1, CSAD, TSPAN32, MAGEC1, RINL, ASCL1, FOXI1, NCCRP1, ALMS1, TNFRSF9, TWIST1, CHST3, AMMECR1L, SMOX, ATXN2, TGFB1, PEMT, IRX5, DUT-AS1, CLCN2, HNRNPC,
FZD9, LEFTY2, ANKRD17, NRP1, APCDD1, TBC1D9, USP25, NR1H2, SYNJ2, NPAS2, VGF, SKIDA1, FAIM2, SH3PXD2B, PRPF40A, CRTAC1, CRTC1, CDK9, GAL3ST3, PTPN12, TNFRSF13C, ZBTB25, HPSE, CHRNG, PPP2R5E,
GRTP1, PGAP1, MRPL23, AFMID, RCAN3, SHOX, KLK8, INSYN2A, ADAMTS9, COL5A1, IGF2BP3, CNTNAP2, BMP7, PARD3, FASN, TRIM24, KCNH8, IRS1, CUEDC1, GPR176, LRP12, SMPD3, LSR, KIRREL1, POLR2H,
POMC, BRK1, PRTFDC1, FUOM, CTNNBIP1, MLLT1, PODNL1, TTBK1, TPGS1, GALNTL6, JAG1, CLDN19, CADM4, MLXIPL, EOLA2, PRR3, HOMER2, ASF1B, RAB6B, MEMO1, TMEM121B, LHX4, CAMK2G, ANP32A, CCDC92B,
PPP3CC, ZNF641, TBC1D3G, FZD2, SPATA31A3, MOGAT2, FAM131B, SALL1, RNASEH1, SYCE3, CALCR, PHF7, RTP3, CD177, LEPROT, COL24A1, LIN9, CAMK1D, TRIM21, MPP3, PTPRA, CLCF1, GPR63, MTA1, AMPH,
ZNF319, PCDH10, SMARCD3, RAI2, ROM1, CHRM3, CNOT4, FAXDC2, CENPS-CORT, BRINP1, CD37, KRTAP10-5, FCHSD2, GNAQ, CADPS2, KRTAP2-3, SEC14L3, MYCBP2, ZBTB44, TBC1D1, STAC2, PABIR3, POM121L12, PIKFYVE, TK1,
GDF6, CCBE1, NR1D2, DNMT3L, BCL11A, BEST2, ZNF705B, PSIP1, SLC25A23, FEZF2, AADACL3, RIMS4, FRMD1, ZNF521, GRK3, DLG5, ERC2, PCK2, ZIC5, SOCS6, GPN3, ZNF281, AFAP1L2, AAMDC, SAE1,
SH3D19, RYR3, FBLN5, SMAD2, AKAIN1, SERPINE1, YWHAG, UROC1, RNF7, RELA, COLEC12, TBX1, PPP1R16A, CARD11, EML2, PTPMT1, DPF1, VPS72, MTMR9, AK1, CHORDC1, KCNV1, RXRB, B3GAT1, PTPRF,
DACH1, PSCA, IDNK, ZNRF3, KRTAP5-2, SYTL4, TMEM276-ZFTRAF1, ERAP2, PAWR, B3GNT8, CNN1, PUS1, PTPRK, STAU1, GPR83, RAB3GAP2, HAPLN4, EFCAB6, UBE2E1, PPP2R3A, ZNF280D, TRIM71, TRIP6, MYADML2, NOG,
TNNI3, BSG, AURKAIP1, HID1, TTLL9, DUSP15, KLK9, SYT10, TOP1MT, SBNO1, BACE2, SEC14L2, BCAM, ZFYVE28, DNPEP, CNFN, LRFN4, TMEM47, OMP, LMNA, YARS1, BCKDK, LRRC20, GABBR1, GOLGA6L1,
VSTM2L, RUNX1, MYO5B, ICAM1, KRTAP10-1, OSGIN1, L1CAM, PTPRD, NPPC, ATXN1, CACNB3, BRD1, GAREM2, SUMO2, GIGYF1, RSPH1, MYO19, FMNL3, HOOK2, ZNF385A, GPSM1, CT45A7, MMP28, KRTAP2-2, B4GALT5,
GALNT15, DIRAS1, VAV1, SEMA5B, HS3ST1, KCTD1, RTL8B, EGFL7, TBL1Y, CFAP276, C1RL, TWSG1, RABAC1, EVA1B, SMIM38, INTS4, CCDC200, PKN1, MATN4, PLEKHH3, PTPRJ, SPNS1, CYP17A1, KCNC4, FBXL4,
FOXE3, BAZ2A, KCNIP3, EPHB6, KRT7, MINDY4, MAP4, FAM120C, CFAP43, CACNA2D4, CSMD1, FA2H, MYZAP, DLX5, CLIC1, TNS1-AS1, SLCO3A1, RNF208, CXXC4, ITPR1, ARHGEF5, ANKDD1A, ZNF415, FAT2, FXYD6-FXYD2,
SFTPA2, MYB, KIF12, PLA2R1, SMIM29, MAMDC2, PPP3CA, CARHSP1, ZC3H12C, RGS9BP, IL4I1, UBE2R2, KCNH3, FOXH1, DDX43, ELOVL1, COL20A1, RORA, RGPD6, SCN4B, CNTN5, CACNA1A, UBXN7, ZNF703, INSYN1,
FOXF1, DENND10, MCIDAS, CTNND1, SLC35G6, NOTCH3, CYP26B1, ZSWIM9, KLK13, CAPZB, BICD1, KCNK7, MIA3, CSPG4, CLBA1, TNFRSF1B, UBA3, ACOXL, BBS2, RHOC, CEACAM21, RIIAD1, MEF2D, NUBP2, FOXK1,
HPCAL4, PDZD2, TRIM62, ZC3H4, MAP4K5, SURF1, TSKU, SIX6, TBC1D3I, CD1E, ENO2, TSPYL2, RGPD3, ZNF860, NPRL3, MLLT6, CLN3, SHANK1, MAP3K7, IL3RA, CORIN, HOXC13, PTF1A, RAB43, SLC4A7,
FBRSL1, FIBCD1, KRTDAP, AQP12A, TTF2, FOXD4L4, ADAMTS2, ZCCHC10, MRPL41, NLRP4, TLCD3B, IL9R, BMP1, ADCY5, CALCA, MTMR4, H3C7, MLST8, SPRYD7, PXDNL, CPEB4, APOBEC3D, PLPPR3, IGSF21, SOCS5,
GSDME, KAT2B, FAM234A, ELF4, ARHGAP6, HECTD4, ERBB3, ACTC1, GOLGA6L10, VCY, RAB4A-AS1, EFNB3, NBEA, FAM193B, BEND5, WDR86, USP32, VSIG10L, MEX3A, IDH3B, CILP, KLK12, SLC35G4, PTMS, ARHGEF1,
GOLGA6L24, TSPY10, RASIP1, LMBR1L, DOCK2, VWA7, STON1-GTF2A1L, PDE2A, TMTC2, AUTS2, KCNB2, NCAPG, GRK5, HEXIM1, ALCAM, SPTBN1, OPN1MW3, ZNF841, TPT1, TPM1, GATA1, XKR5, NECTIN2, S100A13, INAFM1,
ZSCAN9, OPN1LW, XYLT2, HLA-F, MBLAC1, ACTR6, CNOT3, RMND5B, GAB2, VEZF1, NSUN7, COL18A1, USHBP1, ITM2C, KREMEN2, ZNF441, LZTS3, DLX1, SNAPC5, CHEK2, TMEM208, CERS6, P2RY2, KCTD17, CAMTA2,
ZNF384, SMN2, SMN1, IRS4, LSMEM2, PDLIM2, AIFM3, PABPC1, GJD3, SPMAP1, POGLUT3, STOM, IFI27L2, APPBP2, PTPN14, FABP6, SPATA6, IRF2BPL, LRRC7, SLC37A1, CHTOP, LLGL1, PRPH2, ANO1, REPS1,
ZNF761, TREM2, MAGEA2B, MED12, GPRIN1, GLTP, GARIN5A, DOCK11, LIM2, LIN7A, SLC45A4, PPIE, ST14, PSME2, PCDH17, PDE8A, DENND3, NPDC1, FGF18, TRAPPC4, RPS25, PSORS1C2, ZDHHC17, LRCH1, ADAM19,
PSMD2, OR2V1, COL16A1, RDH8, NDUFS3, ZNF503, LEMD1, KCNAB3, GPSM2, CYP26A1, PLPPR4, VIL1, ACSS2, PRDM16, AGO2, ITPR2, MYH14, SMIM46, PTCHD1, PDLIM7, CT45A10, ADAM33, ANGPTL8, SERTAD4, ROBO2,
EEF1D, SLC12A7, TMEM185A, CIART, KRTAP5-7, SCRT2, GRAMD1A, KLHL1, GUCA1B, KPNA3, EPX, SSH2, ANAPC2, NRG2, PSME4, TASOR, SNX6, GPR42, RFLNA, GJC2, SNX21, PSG6, BRAF, CYP4A11, AHCYL2,
SELPLG, FEZ2, RC3H1, TTC39A, CDK2, RASA3, NDST2, SBDS, GNA14, KAT6A, VCX2, VCX3A, FBXL20, APOBEC3F, GRM6, PSME1, TBC1D5, CLEC2L, ARF3, TFAP4, TMEM221, PCSK5, MBD6, PAX1, PDCL,
SEMA4A, EMP3, RRBP1, ST3GAL1, ITGA3, EPHB4, MAGEB17, CYP3A5, PPP5C, TRPV2, LGALS12, CHRDL2, KEL, BRWD3, TRAF3, ABCC3, DENND4B, VANGL2, PRR30, APOA2, WBP4, NRTN, WSB2, PIP5K1C, C1QC,
TEKT1, PIP4K2A, MBTD1, CHCHD7, SPG21, RAPGEF2, EFEMP1, TESK2, DCBLD2, CERT1, ZER1, OR2W1, PSG4, ZBTB7B, HSPA8, TSHZ2, XPO1, NUTM2E, DOCK9, CXCL5, SPRN, NLRP3, ARHGAP35, GABBR2, TUBB4A,
OXER1, OLFML2B, SMIM44, LRCH4, SLURP2, FMNL1, HOMER3, PHOX2A, RDH10, SLC22A17, SLC66A3, CCDC88A, GLS2, CPSF4L, IL17RC, ZFP62, STRN, FAM25G, LIAT1, SEMA4D, BTBD18, NKRF, RAB40C, WDFY1, UBC,
CDK16, APOBEC3G, PYCR3, ELOVL4, ALDOC, MN1, POLR1D, ATXN3, DNAAF3, SLC38A1, MS4A12, HTR3D, RPP14, ARPC4-TTLL3, NACC2, CAMK2D, TAS2R1, KRTAP13-3, EPG5, SNTG2, TRIM67, SACK1G, BRD10, DDI2, DLL4,
PRKX, PHF12, ODAD1, CNTNAP1, ITGAD, APBB3, SLC35A4, KIF9, GOLGA8K, CFAP99, TINAGL1, PDZD4, RBCK1, CNGA2, CAMKMT, PREPL, LNX2, AQP3, GOLGA8G, P3H2, CLASP1, GOLGA6A, CYP27B1, NUPR1, AZIN2,
RHOD, SGK3, CCM2L, MPP2, CHMP1A, SPATA33, GOLGA6L2, FKTN, HMGCL, XPO7, POC1B-GALNT4, TRPC3, SIX3, GOLGA6L6, BOLA2B, TAS1R2, AGXT, PPDPF, TLNRD1, RNF111, GNB3, MOSPD3, HHATL, ITPRIP, FXYD2,
RAB5C, ARFGEF1, UPK3B, ZNF432, ARHGAP8, NAV1, CPNE2, SLC2A10, NUDT22, NEU4, DHX34, KDELR3, STKLD1, PDCD1, IRAK3, RBM14-RBM4, WDR97, SUCLG2, CEACAM18, SPDYE8, HS3ST5, ATP2B1, GPR162, GRB14, MAPK10,
MAMSTR, PDS5B, PDGFA, HOOK3, PLAU, SRGAP2B, NLGN1, CTNND2, GHRL, G6PC3, CUL2, AMIGO2, PNKD, KISS1R, PTPRU, TMEM253, RABL6, CLASRP, ZBTB4, ARSD, SYT2, HNRNPLL, ATP6V1B1, TNRC6C, CCDC86,
CCNE2, COG2, DBX2, PRR22, TRIM17, TRAF3IP2, MCEMP1, TENM3, RRAD, MSN, BDP1, CHCHD3, CYTH2, RBFOX2, RECK, CEP250, UACA, LRBA, PGGHG, ZNF836, CYSRT1, EPS15, MOCS3, PRICKLE1, RBPMS,
ADD2, LFNG, SHISA8, SURF4, CRIP3, CCL14, DNAJC5, GRIN2B, MARCHF10, MAX, FLT3, CDCA5, OSBP, CHRM1, LPCAT1, RCN3, PRSS58, ZNF687, XKR4, CPNE5, GPR137B, GHSR, PSPN, CYP27A1, WWC2,
RUVBL2, MTURN, SLC35E4, B3GNT4, SNRPA, CD99L2, FIS1, GAS6, ELAPOR2, CD8A, TMCO2, PURA, TP53INP1, USP39, ABHD14A-ACY1, EZR, CEND1, CDH17, YKT6, ACTN4, ASNS, RASGRP2, TMCC3, TJAP1, HECW2,
ARHGEF16, SLC4A8, XPR1, CUEDC2, RAP1GAP, ADPRS, COPS3, CERK, DOC2A, FXYD3, PGR, SAMTOR, SPESP1, TRIM6-TRIM34, BAIAP3, RASAL1, RNF175, LRIT1, MFGE8, FAM131C, SPATA1, EFHD1, KCNK9, MRPL13, ZNF362,
FOXO4, CCDC116, CNOT9, USP37, KCNIP2, PIGL, NDEL1, TNIK, DOK7, CYP24A1, TRABD, MSANTD2, SATB1, OPCML, SLC38A10, NICN1, DNPH1, MRPL40, DLGAP1, AIF1, HROB, PPTC7, MYL6, GNPDA1, KRT8,
ZNF318, NPTN, HOMER1, CTNNAL1, MLLT3, UBQLN1, CPTP, CLIP3, PDPK1, RNF32, BRMS1L, CLPTM1, ILK, CDC42BPA, PRAME, CIROZ, ADNP, MAPK1IP1L, TRAF6, RAG1, TNNC2, METAP1, ACYP2, C1R, ARPC1A,
MYO1E, IL2RB, LCA5L, LTK, ASB10, ZNF853, ING3, MAGED4B, YME1L1, HRCT1, ZNF697, PRSS41, FLII, GNL1, CENPN, CCND2, TSPAN1, NFXL1, CCSER2, COL22A1, PIGO, FKBPL, GMDS, MMP9, MYBL2,
DEFB129, HNRNPL, SV2C, DTYMK, PRDM5, ABHD16B, SLC38A5, RPGRIP1L, CSGALNACT2, XKR6, LRRC37A3, MLF2, DNAJB2, AMOT, HLA-DPA1, SLC23A3, NKD2, EMP1, LACRT, DISP2, TRPC4, CD58, NEFM, NTSR1, STRA8,
CNKSR3, RAB5IF, ORC4, CRNN, PIK3R3, TMEM229B, SMIM7, GABRA4, KCND1, LGALS7B, KLHL35, MAGEA3, LZTFL1, ST8SIA2, RUNX1T1, SP3, ANKS1A, TAF11, LRRTM1, KCNJ10, CLEC18A, SEMA6C, PJA1, TMEM263, AHCTF1,
SOX5, SLC25A21, PPP3R2, SUMO1, FYN, SALL3, TDRD10, TENM1, GABRA3, MAGEA12, CSAG1, BPIFB1, HAUS5, ATF6B, MACF1, ACTL6B, INSRR, TTLL8, SMURF1, HPCA, ATP2B4, TRIM26, CDK5, ZNF488, CACNG8,
AGXT2, PLAG1, SCGB2A1, GSTA3, CDH2, HNRNPAB, NQO2, VPS8, ERICH6B, LY6G6F, SOX21, COL11A2, THOC7, SEPSECS, CHRM4, NMI, LIG4, BRICD5, ZNF665, INTS6, GINS1, CARMIL1, NBEAL2, MYBPHL, SELENOM,
PXDN, CYS1, ARHGAP1, PRKCSH, GTF2A1, KLK10, PTGFRN, FAM149B1, CD79B, MAPK12, OR1J1, WT1, TMEM179, STRN3, GEMIN4, PLXNC1, RPS5, CSRP2, NOP53, MVP, LMTK1, SCNN1B, ZNF611, ANO10, MOGAT3,
L3MBTL2, MED15, C1QTNF5, TSPAN9, NTRK3, ADAMTS5, SYNGR2, ACER2, FTCD, POU2F3, NCF4, MICB, H2BC4, ZC3H14, DSC3, RFX4, PANK2, STAT5B, RIMS2, REV3L, IGFN1, MCM7, CFB, PAIP1, CYRIB,
DOCK10, H2AX, GNGT2, ZNF652, FBH1, NTNG2, LENEP, TPSB2, PAQR9, NQO1, RRP8, PLD4, RNF112, PRKAG3, CARNS1, KCNJ8, WWP1, GABRE, MAB21L2, CCNF, HMBS, ZNF837, RGS11, HTD2, KLK2,
EMC10, MTHFR, RPS6KA3, CD44, ITPKA, NCS1, CDC25C, BIN1, PRR35, LBX2, NSMF, SKAP1, MPZ, ADCYAP1R1, SOAT2, ZNRD2, STAT5A, NOTCH2NLB, PATL1, NEGR1, KIF20B, ZNF48, LDLR, SOD2, PILRA,
NGFR, ELANE, DEFA6, PPARD, CLEC11A, ZMYND19, EHMT2, GAB4, CHAMP1, PTRH1, FAAP24, UNC119, PDE4C, UTP14A, MNT, GALP, APOA1, ACTG1, RAB10, MTRES1, UVSSA, KLF11, FCHSD1, ARL17B, SLC5A7,
CTBP1, AQP5, ZNF251, CCR3, MMP19, ATP1B3, PF4, OGG1, ZNF827, CEP89, R3HDM4, CPLX3, ZFAND3, ACO2, TIGD3, EML6, MICU1, PTGES3L-AARSD1, PTGES3L, RUNDC1, SRSF6, CPLX1, RNF145, GABRB2, KNTC1,
NDST1, DCD, AGAP3, ZFHX3, R3HDM2, EZHIP, FBXL15, PCDH20, TUB, POC1B, GOLGA6L26, FAM3A, TELO2, KRTAP10-6, PRLHR, OPA3, RNASE13, PACC1, HSPB9, SRRM4, RRM2, SFRP2, RALB, GDAP1L1, RIMS1,
C1QTNF12, KCNK3, NDUFB2, USP27X, OAZ2, ZFP41, KCNE3, TRIM15, LMX1A, OLA1, APOC2, SLC43A1, SPMIP5, ZNF136, FOXO3, MGAT4D, TNFRSF4, SPMIP1, DNASE1L3, PSTPIP1, CYP2A7, FREY1, SMG9, USP46, ADRB3,
PDZD8, WFDC12, SMG6, SMIM17, DDB2, RRP1B, POTEB3, SPAAR, EIF4G2, KLF3, DHRS3, SYNC, VAX2, PNPLA6, BHLHE40, RNF135, RPS9, KIAA1755, IGLL1, NHSL1, SPATA12, PLCE1, TNFRSF21, SLX9, PRRX2,
KANK2, CALML3, SCGB1D1, ANKRD27, PSMD4, PLA2G10, REPS2, TSLIG3C, LY6L, WNK4, ZBED8L, EGR1, MUC5AC, ITPKB, MEF2A, BCL9, CCER2, RAB28, RGS17, MYPOP, PIGR, RUMY4, EREG, FSTL4, RBX1,
CCDC124, FOXC1, CCN2, ZFPL1, STOX2, FZD10, TNFSF13, MEX3B, EFS, COX6B1, SAMD14, FANCG, SMIM5, NEDD4L, HECA, S100A10, GPR26, OXCT1, BAG4, THRAP3, STING1, MUSK, RTL4, PLAAT5, LOC124905743,
EFHB, NCOA4, CHST5, LY6G6C, ABHD16A, ARL11, ANKRD65, GHDC, NCOA1, SENP7, RNASE12, CUL9, TRA2A, TRIM46, RASSF9, CYP2A6, EFCC1, ALDH3A2, SGPP2, RER1, BLNK, GC, SF3B2, EVC2, HOXB2,
EIF4G3, EML3, UTRN, SCTR, MCUR1, SCNN1G, ITPRID2, DYNC1LI1, PLCG1, ZNF157, RAB12, D2HGDH, LPO, LIX1L, WIF1, PAQR6, CLIP1, NHERF4, FOXN4, ADGRA2, ATP5PF, SIPA1L1, CCSAP, HOXD11, DCAF1,
CRCP, PDGFB, ADAM8, MSH2, DUSP28, CNNM3, FGFR2, ZNF367, SMURF2, STUB1, SYCE1, NUP62, LINS1, B4GALT7, CKM, ECSIT, B4GALT1, VENTX, FOXJ2, SLC18A3, MISP3, CERCAM, CIBAR2, NOL7, APLN,
PIERCE1, LDLRAP1, ZNF516, APOC3, MEIOC, SLC2A1, PCMTD2, TMEM278, PLEKHG4B, TRIM29, CD22, ADRB2, PACSIN1, CNIH4, GALR1, TRMT61A, PPFIA3, VHL, ZNF296, ACTL9, GMEB2, TP53I11, MLLT11, HMX1, FEM1C,
SPOCD1, DDX19A, CCDC83, TTC22, STARD13, HMG20B, PAPSS2, ZDHHC12, U2AF2, SLC6A20, CAVIN1, TNPO3, FAM47A, ANKMY2, SLC27A1, RARG, RABEPK, DCTN5, SPAG5, PALB2, KDELR1, MISP, COL5A3, DEAF1, ATP13A2,
OR2T10, SRR, SRCIN1, CRTC3, DUSP16, TNFRSF1A, SPAG4, SMC6, PEX2, WASL, KLK14, TEX13C, CIB1, PYDC1, KCNN3, INTS11, ATP5MC2, NUAK1, HERC3, GNA13, FOXD4L1, WDR45B, EFEMP2, HJURP, TBC1D32,
CHERP, SMOC1, SLC1A4, PADI2, PSRC1, UQCC5, FAM236C, RGMA, ALKBH5, ACSF2, KCNN1, CADPS, DCUN1D3, LYRM1, ERI2, TTLL13, FAM237B, CCM2, ARL9, DOK5, POU2AF3, KLHL27, RNF170, OR52R1, EXOC7,
XPO5, CYB561D1, NPIPB8, FCN3, SOHLH1, ZNF629, DMRT3, FUT6, PLEKHB1, MOSPD2, FXYD1, ZBTB12, IFT27, ZNF83, ARID4A, SHKBP1, MSX1, DDX59, RAB3IL1, PKDCC, CCNE1, KCNC3, MGAT5B, LAG3, HNRNPCL1,
HNRNPCL3, HOXD13, DIPK1A, ABHD8, ING5, KIRREL3, NRBP2, PLEKHJ1, ZIC2, COX7A1, GIT2, RAP1GDS1, CCDC177, SLC12A2, COL8A2, RPL38, RNF39, FNDC1, DBNDD1, KDM6B, MAGEA9, AS3MT, B3GNT3, ALDH9A1, RNF182,
TLR5, ATP7B, CLEC18C, C5AR2, SLC71A1, TMEM163, CIZ1, CHIT1, TRPM5, KCNQ1, TMDD1, PRSS57, DAPP1, HSP90AA1, INTS12, PLEKHA3, HOOK1, SSTR4, MKRN1, HLA-DQA2, MXRA5, GOLGA8R, GOLGA8O, PGRMC1, SLC25A35,
NEK4, TH, OR1N2, SLC41A1, NDUFC1, CBX4, BCL2, SLC25A13, RASAL3, CD164, DIPK1C, GRAMD1B, GLI1, ST6GALNAC4, TLCD1, MAN2B2, ADAM11, METTL25B, TRABD2B, MAPK8IP3, DDIT3, SSR4, CHAF1A, IFNL3, SV2A,
DMTN, HIBADH, TRIB3, VTA1, MYH3, ERG28, TMEM276, AP2A1, SLC9B1, KCNH4, DVL1, CEP72, ARMCX4, RLIM, CALN1, TBC1D8B, PROC, TRIM51, ERFE, PDIA6, UNC93A, RALGAPA2, HOXB8, FBXW7, SLC25A32,
CBLN4, RCVRN, TMEM91, ARMCX5-GPRASP2, CALCOCO1, ATP5F1C, SPINK2, LCE2A, ZNF181, PTAFR, CRIPTO3, SLC6A1, UNC119B, IGFLR1, MTFMT, MAJIN, PRG2, ALG1, ASPNAT, CAMTA1, NKAIN2, ZC3H12B, ZC4H2, FZR1, MCTP1,
SELENBP1, PSMA5, ABHD12, COL12A1, TSLIG3A, DCAF5, LEF1, RRAS2, PCDHA4, NELFB, PPP1R12A, SBNO2, EGLN1, TAC3, S100A6, NCF1, GPC2, PIK3IP1, RFX7, STAG3, MMD, GSE1, SMTNL2, TULP4, IGF1R,
SLC26A9, TSPO2, GIPC3, RBPMS2, KLHL32, MAP6D1, ISL1, LBX1, SLC26A11, OOEP, NEMP1, CAPNS1, SEPTIN11, ALPP, ABHD13, DNAI2, TAB1, TMIGD2, PHKA2, RRP15, ZNF324B, SLFN13, SH3PXD2A, CMTR2, KLHL24,
CDH15, METTL21A, ATP6V0A1, DNAJB6, ENPP5, GPR20, CACNA1H, ZBTB21, AP1M2, MAPT, TPM2, ADGRF3, GLIPR2, ANKRD13C, HEXA, NDN, KIAA1191, PRMT6, HSPA12A, ANTXR1, SNX16, CCDC88B, CRYL1, MAF, STEAP1,
ZNF177, TRIM9, TEAD3, LCN12, HLA-DOA, AKAP14, NCOA6, WNT9A, ADRA2B, DNAAF9, TGIF2, PPCDC, ZNF512B, CFP, VGLL3, DNM1L, PDZD9, FAM236A, MTHFD2, PRR23B, ANAPC1, ENO4, TTLL11, MYO1G, GRM2,
TRIM52, FIBP, ZC2HC1A, RNF217, FGD1, KPRP, APOC4, AFF4, POLR3K, PRAM1, SPINT1, PCDHB16, QARS1, FZD7, PLCB3, SPDYE18, KLHL13, MTRF1, MSANTD3-TMEFF1, CYB5R1, FBLIM1, SNX33, AMH, CACNB1, SLC9A7,
EMILIN2, MXRA7, BSX, MUC6, RAB6A, RND1, TBC1D7, ITGB4, DRD4, FOXN1, COLEC11, EMX1, SDC3, SLC6A18, KYAT1, RPS6KL1, SH3BGRL, HLA-C, ZNF438, NOL10, SYP, EPHA4, TMEM51, NUP160, RREB1,
RELL1, PKD2L1, ENTREP3, FOXD4L3, ALPL, KIAA1549L, KCNH6, NFYA, HPS5, UBAP2, HMHB1, PSORS1C1, PPP4C, DGKA, CXCL17, DCTN2, SLFN5, GPNMB, MROH7, EXD3, NOXA1, NECAB3, MAFF, ADGRL3, NSD3,
CARS2, GOLGA2, EPOP, KCNJ9, RIMS3, CYP4F8, MPPED2, ZNF7, SRMS, NDP, ZNF185, FAM228A, SNX3, EFNA2, OPRD1, EEF1A2, KLKB1, TBC1D10A, PRSS21, SKIL, U2SURP, OR2A42, POU6F1, GNG14, USH1G,
TYRO3, PURG, WRN, H2AC19, TMEM39B, TIMP2, MAP1LC3A, CITED1, INSR, RSPH3, MICALL1, DEDD2, ZBTB46, IKBKE, TUBB3, ROBO3, RNF26, DPYSL5, ZYX, ZMPSTE24, PSMB9, HSPE1-MOB4, SCX, CCDC190, PNMA1,
IZUMO2, FOXO3B, NLRC5, GARRE1, PSTPIP2, GDF15, MX2, CARD14, ORAI3, RFFL, KPLCE, GMNN, CMYA5, BCL11B, SALL4, FBXL17, PROCA1, IFNLR1, C5, AGRP, ZNF740, SURF2, SGCE, CMC4, IFRD1,
EXOC6B, WBP2NL, HS6ST2, TPI1, CEP104, STAT1, PPP4R2, PLEKHM1, HNRNPK, ZNF212, ATP2A1, CD33, CORO1B, CFAP46, PRR13, RUFY4, CASK, RSRC2, DHRS1, CASP5, BMPR2, HCK, CALHM2, TMEM151B, PAGR1,
SERPINB12, KRABD3, CDC42BPB, TM2D3, TBC1D26, DBH, PAX4, IFNGR2, SLCO5A1, TRIM49D2, FGF8, GRWD1, CNTNAP5, APMAP, B3GALT1, COQ9, CIAPIN1, GAP43, SYNGR3, OSCP1, UPK1B, ANO2, TBC1D3, TBC1D3B, GUCA1ANB-GUCA1A,
NUSAP1, CYP4F11, DRD2, SETD7, PABPC1L2A, ITIH4, COTL1, PPP6R1, PARG, GPR155, SEMA3F, ANKRD44, ERICH3, LGALS9C, WNT10B, PAQR5, ZNF892, ALKAL1, UBTD2, BEST4, DPEP3, RNF122, CHKB, LUC7L, OLFML2A,
SETD5, RAB11FIP4, PFKL, SCNN1A, FAM156A, MAGI2, RGS7, VIPR2, EYA2, PRDM11, TMEM242, APOL1, ZIM3, SLCO1B1, NR2E3, TNNT3, KRTCAP2, CYP4F22, DSTYK, ACVR1B, ZBTB7C, RNASEH2A, SLC5A11, CREM, SH3RF3,
NR4A3, PTCH2, FNIP1, GYG1, FBRS, KRT71, ARL6IP6, KRT19, INO80, PPP1R12B, CFAP73, CDIPT, GDF7, ATP11A, WHR1, RNF139, GJB5, CHLSN, AGO4, CDKN3, DPH6, SYMPK, LRRC34, YES1, RFTN1,
FUT3, DNAJC13, MORN3, HIF3A, KIF13A, CCNYL1B, ZFAND5, AKAP5, KIF5B, TRAPPC10, ASMT, ODF4, IPPK, GRM4, RHPN2, GINS4, TMEM126A, PNLIPRP1, SOBP, FUNDC1, MPC2, DAO, PPP1R15A, VAMP4, CDC50A,
OSER1, LRFN3, TMEM165, LRP2, NRGN, ELOVL7, PRKAB2, PKNOX1, PRKCG, DUSP9, MANSC4, LSM1, MRPL16, PDGFC, CHD6, BEND7, NKX6-3, SARS1, DDRGK1, TPH1, ITPRIPL2, TBX3, HNRNPDL, VEGFC, ENTHD1,
HSF2BP, NAA40, MEDAG, CCT4, COMMD1, SART1, PRR15L, SETD3, UST, RAB13, UBE2W, OTOG, NHP2, KLHDC4, NANOS1, IL36RN, COX20, PAG1, MCF2L, GOLIM4, CD163L1, TLE3, VMA22, MCC, SIRPB1,
GTF3C2, DCAF4, IL12RB1, SSU72, PTS, NRXN3, TPM4, P4HA1, OR9G9, ZNF280C, GPR27, CORO7-PAM16, MED26, KCTD16, YIPF5, SLC25A41, RRAGD, DNAJA3, SERPINA3, AKNA, PPP1R3B, EDDM3A, SPTSSB, DRC11L, NCDN,
MT1M, PRKCD, SOS1, KIAA0319L, KRTAP19-7, PYGO1, RHOV, ATG4D, COPG1, SPRR1A, CRAT, RBM24, PEAK1, HMG20A, NTF3, GIMAP6, H6PD, H1-0, CPSF4, SLC52A1, SUSD1, ACD, SIRT1, NAPEPLD, MSI1,
SYCE2, MBLAC2, SIGLEC8, SH3BP2, CPXM2, CTDSP1, VEGFB, POLRMT, PPHLN1, TSPAN31, HBQ1, PPP1R14D, FSD1L, NCMAP, MYO18A, PCYT2, FGF14, SLC25A43, ELAPOR1, SIL1, CELF5, MRGPRF, KMT2C, TMEM26, SLC27A2,
DLG1, TMEM238L, MRPS34, PLK3, METTL8, CELF1, LCE2B, PABPC4, CTHRC1, CD207, BAX, CTDNEP1, CLIP4, LCE1E, EIF3G, COPS6, MATN3, HGFAC, SLC39A6, PGAM4, UBE2E2, ZNRF2, OSBPL11, CAMKV, LOX

Gene list: ZNF263
zinc finger protein 263.  (NCBI Entrez Gene Database, 10127)
Link: https://ncbi.nlm.nih.gov/gene/10127
